Gene list: regulation of production of molecular mediator of immune response
Species: Homo sapiens
Database: Harmonizome dataset GO Biological Process Annotations
Description: Any process that modulates the frequency, rate, or extent of the production of molecular mediator of immune response. (Gene Ontology, GO_0002700)
Link: http://amigo.geneontology.org/amigo/term/GO:0002700
Set type: biological process
Association: gene-biological process associations from curated gene annotations
Measurement: association by literature curation

Genes (83):
- NDFIP1 (Nedd4 family interacting protein 1)
- VAMP3 (vesicle associated membrane protein 3)
- IL6 (interleukin 6)
- MALT1 (MALT1 paracaspase)
- GPRC5B (G protein-coupled receptor class C group 5 member B)
- CD37 (CD37 molecule)
- XCL1 (X-C motif chemokine ligand 1)
- TRPM4 (transient receptor potential cation channel subfamily M member 4)
- CD36 (CD36 molecule (CD36 blood group))
- IL27RA (interleukin 27 receptor subunit alpha)
- PAXIP1 (PAX interacting protein 1)
- TGFB1 (transforming growth factor beta 1)
- RSAD2 (radical S-adenosyl methionine domain containing 2)
- VSIR (V-set immunoregulatory receptor)
- F2RL1 (F2R like trypsin receptor 1)
- XBP1 (X-box binding protein 1)
- IL4 (interleukin 4)
- SASH3 (SAM and SH3 domain containing 3)
- TLR4 (toll like receptor 4)
- HLA-E (major histocompatibility complex, class I, E)
- FFAR2 (free fatty acid receptor 2)
- IL10 (interleukin 10)
- IL33 (interleukin 33)
- TLR2 (toll like receptor 2)
- IRAK3 (interleukin 1 receptor associated kinase 3)
- TEK (TEK receptor tyrosine kinase)
- TRIL (TLR4 interactor with leucine rich repeats)
- TNF (tumor necrosis factor)
- BCL10 (BCL10 immune signaling adaptor)
- LILRB1 (leukocyte immunoglobulin like receptor B1)
- TRAF2 (TNF receptor associated factor 2)
- CD28 (CD28 molecule)
- HPX (hemopexin)
- BCL6 (BCL6 transcription repressor)
- STAT6 (signal transducer and activator of transcription 6)
- ATG5 (autophagy related 5)
- FCER1G (Fc epsilon receptor Ig)
- CLC (Charcot-Leyden crystal galectin)
- TNFRSF4 (TNF receptor superfamily member 4)
- ANGPT1 (angiopoietin 1)
- BST2 (bone marrow stromal cell antigen 2)
- CLCF1 (cardiotrophin like cytokine factor 1)
- APOA1 (apolipoprotein A1)
- CD40 (CD40 molecule)
- HMOX1 (heme oxygenase 1)
- IL2 (interleukin 2)
- PRKCZ (protein kinase C zeta)
- SPON2 (spondin 2)
- TRAF6 (TNF receptor associated factor 6)
- IL13 (interleukin 13)
- RBP4 (retinol binding protein 4)
- MIF (macrophage migration inhibitory factor)
- FZD5 (frizzled class receptor 5)
- BTK (Bruton tyrosine kinase)
- NOD2 (nucleotide binding oligomerization domain containing 2)
- TNFRSF14 (TNF receptor superfamily member 14)
- THOC1 (THO complex subunit 1)
- SUPT6H (SPT6 homolog, histone chaperone and transcription elongation factor)
- TNFSF4 (TNF superfamily member 4)
- IL13RA1 (interleukin 13 receptor subunit alpha 1)
- WNT5A (Wnt family member 5A)
- TBX21 (T-box transcription factor 21)
- APLF (aprataxin and PNKP like factor)
- MAP3K7 (mitogen-activated protein kinase kinase kinase 7)
- IL21 (interleukin 21)
- CD40LG (CD40 ligand)
- IFNA2 (interferon alpha 2)
- TNFSF13 (TNF superfamily member 13)
- TGFB2 (transforming growth factor beta 2)
- IL5 (interleukin 5)
- IFNB1 (interferon beta 1)
- SEMA7A (semaphorin 7A (JohnMiltonHagen blood group))
- EXOSC3 (exosome component 3)
- TGFB3 (transforming growth factor beta 3)
- FFAR3 (free fatty acid receptor 3)
- APOA2 (apolipoprotein A2)
- STX4 (syntaxin 4)
- MZB1 (marginal zone B and B1 cell specific protein)
- JAK3 (Janus kinase 3)
- FOXP3 (forkhead box P3)
- CD74 (CD74 molecule)
- IFNG (interferon gamma)
- NSD2 (nuclear receptor binding SET domain protein 2)
